Organism: Drosophila melanogaster
Source: Gene Ontology annotations
Aspect: biological process
Evidence codes: IBA biological aspect of ancestor; IDA direct assay; IEA electronic annotation; IMP mutant phenotype; ISS sequence or structural similarity

Genes annotated directly (16):
- gt (giant): involved in, IMP PMID:20816678
- hppy (happyhour): involved in, IMP PMID:20457147
- Ilp2 (Insulin-like peptide 2): involved in, IMP PMID:11250149
- Lamtor4 (Late endosomal/lysosomal adaptor, MAPK and MTOR activator 4): involved in, ISS
- Madm (MLF1-adaptor molecule): involved in, IDA PMID:20149264
- MAPk-Ak2 (MAP kinase activated protein-kinase-2): involved in, IEA
- mora (morgana): involved in, IMP PMID:24643112
- mTor (mechanistic Target of rapamycin): involved in, IEA
- Pi3K21B (Pi3K21B): involved in, IMP PMID:10508611
- Pi3K92E (Phosphatidylinositol 3-kinase 92E): involved in, IMP PMID:10508611
- pico (pico): involved in, IMP PMID:19000833
- Pten (Phosphatase and tensin homolog): involved in, IMP PMID:10617573
- Ras85D (Ras oncogene at 85D): involved in, IMP PMID:19840402
- Rbf (Retinoblastoma-family protein): involved in, IMP PMID:25496208
- RhoGAPp190 (Rho GTPase activating protein p190): involved in, IBA
- rictor (rapamycin-insensitive companion of Tor): involved in, IMP PMID:24643112

Further genes annotated to more specific terms (84):
- Alk (Anaplastic lymphoma kinase)
- Myt1 (Myt1)
- lic (licorne)
- tap (target of Poxn)
- mio (missing oocyte)
- foxo (forkhead box, sub-group O)
- fz (frizzled)
- CG1227 (uncharacterized protein)
- Pvf3 (PDGF- and VEGF-related factor 3)
- Best1 (Bestrophin 1)
- btl (breathless)
- chico (chico)
- CG10738 (uncharacterized protein)
- rl (rolled)
- Cad96Ca (Cadherin 96Ca)
- InR (Insulin-like receptor)
- chic (chickadee)
- p38b (p38b MAP kinase)
- Ythdf (YTH N6-methyladenosine RNA binding protein)
- Sos (Son of sevenless)
- pk (prickle)
- Iml1 (Increased minichromosome loss 1)
- Seipin (seipin)
- shot (short stop)
- Girdin (girdin)
- spict (spichthyin)
- Tsc1 (Tsc1)
- RhoGAP1A (Rho GTPase activating protein at 1A)
- dop (drop out)
- spas (spastin)
- Pdk1 (Phosphoinositide-dependent kinase 1)
- Erk7 (Extracellularly regulated kinase 7)
- raptor (raptor)
- Hr51 (Hormone receptor 51)
- dsh (dishevelled)
- Rac1 (Rac1)
- stan (starry night)
- Pvr (PDGF- and VEGF-receptor related)
- bif (bifocal)
- Lst8 (Lst8)
- Nach (nach)
- Desat1 (Desaturase 1)
- Pvf2 (PDGF- and VEGF-related factor 2)
- AMPKalpha (AMP-activated protein kinase alpha subunit)
- Mekk1 (Mekk1)
- Thor (thor)
- Wnt5 (Wnt oncogene analog 5)
- Nipped-B (Nipped-B)
- RasGAP1 (Ras GTPase activating protein 1)
- drk (downstream of receptor kinase)
- Gcn2 (Gcn2)
- p38a (p38a MAP kinase)
- trbl (tribbles)
- Wnk (Wnk kinase)
- icln (icln)
- ksr (kinase suppressor of ras)
- stg (string)
- Lar (Leukocyte-antigen-related-like)
- Myc (Myc)
- Rheb (Ras homolog enriched in brain)
- gig (gigas)
- mir-bft (bereft)
- Myb (Myb oncogene-like)
- AQP (aquaporin)
- Nprl3 (Nitrogen permease regulator-like 3)
- sNPF (short neuropeptide F precursor)
- pbl (pebble)
- btsz (bitesize)
- CG10177 (uncharacterized protein)
- CadN (Cadherin-N)
- Vang (Van Gogh)
- Cad99C (Cadherin 99C)
- Stacl (Stac-like)
- Fmr1 (Fragile X messenger ribonucleoprotein 1)
- mbt (mushroom bodies tiny)
- S6k (Ribosomal protein S6 kinase)
- Nprl2 (Nitrogen permease regulator-like 2)
- Sema1a (Semaphorin 1a)
- Tctp (Translationally controlled tumor protein)
- atl (atlastin)
- Akt (Akt kinase)
- kuz (kuzbanian)
- Nup44A (Nucleoporin at 44A)
- Liprin-alpha (Liprin-alpha)

GO term: regulation of cell size
Any process that modulates the size of a cell.
Identifier: GO:0008361
Synonyms: cell size control
Parent terms: is a regulation of cellular component size
Child terms with annotated genes: cell volume homeostasis (6); regulation of follicle cell microvillus length (1); negative regulation of cell size (22); positive regulation of cell size (41); regulation of extent of cell growth (23)
